GO term: regulation of membrane potential
Species: Nakaseomyces glabratus CBS 138
Database: Gene Ontology annotations
Description: Any process that modulates the establishment or extent of a membrane potential, the electric potential existing across any membrane arising from charges in the membrane itself and from the charges present in the media on either side of the membrane.
Identifier: GO:0042391
Parent terms: is a regulation of biological quality
Aspect: biological process
Evidence codes: IEA electronic annotation

Genes annotated directly (2):
- CNH1: acts upstream of or within, IEA
- TRK1 (Trk1p): acts upstream of or within, IEA
